microRNA set: regulation of glucocorticoid metabolic process (GO:0031943)
Species: Homo sapiens
Database: miEAA, GO Annotations indirect mature

microRNAs (4):
hsa-miR-1178-3p, hsa-miR-21-5p, hsa-miR-26b-5p, hsa-miR-30a-5p
